Transcription factor: CNOT7 (CCR4-NOT transcription complex subunit 7)
Species: Homo sapiens
Database: TFLink, small- and large-scale evidence

Targets (3):
- MSMB (microseminoprotein beta)
- PMP22 (peripheral myelin protein 22)
- PXMP2 (peroxisomal membrane protein 2)
